Organism: Homo sapiens
Source: Gene Ontology annotations
Aspect: molecular function
Evidence codes: IEA electronic annotation; ISS sequence or structural similarity

Genes annotated directly (1):
- DHDH (dihydrodiol dehydrogenase): enables, IEA; ISS

GO term: ribose 1-dehydrogenase (NADP+) activity
Catalysis of the reaction: H2O + NADP+ + ribofuranose = D-ribonate + 2 H+ + NADPH.
Identifier: GO:0050259
Parent terms: is a oxidoreductase activity, acting on the CH-OH group of donors, NAD or NADP as acceptor
